Gene set: MP_INCREASED_SUSCEPTIBILITY_TO_DOPAMINERGIC_NEURON_NEUROTOXICITY
Species: Mus musculus
Database: MSigDB 2026.2.Mm, Mammalian Phenotype Ontology
Description: greater than normal amount of dopaminergic neuronal cell death following exposure to a neurotoxic compound, such as MPTP-induced cell death occurring through interference in mitochondrial metabolism
Exact source: MP:0011451

Members (13):
- Adcyap1 (adenylate cyclase activating polypeptide 1)
- Cx3cl1 (C-X3-C motif chemokine ligand 1)
- Cx3cr1 (C-X3-C motif chemokine receptor 1)
- Drd2 (dopamine receptor D2)
- Grn (granulin)
- Il6 (interleukin 6)
- Mir425 (microRNA 425)
- Ndfip1 (Nedd4 family interacting protein 1)
- Ntrk2 (neurotrophic tyrosine kinase, receptor, type 2)
- Park7 (Parkinson disease (autosomal recessive, early onset) 7)
- Slc18a2 (solute carrier family 18 (vesicular monoamine), member 2)
- Slc22a3 (solute carrier family 22 (organic cation transporter), member 3)
- Ucp2 (uncoupling protein 2 (mitochondrial, proton carrier))
